Organism: Homo sapiens
Source: DisGeNET, curated associations
Class: Mental or Behavioral Dysfunction

Associated genes (30):
- PTEN (phosphatase and tensin homolog): score 0.41; CTD; 3 papers
- MECP2 (methyl-CpG binding protein 2): score 0.38; CTD; 1 papers
- SETD1A (SET domain containing 1A, histone lysine methyltransferase): score 0.32; GENOMICS_ENGLAND; 1 papers
- SHANK3 (SH3 and multiple ankyrin repeat domains 3): score 0.32; CTD; 1 papers
- SLC6A8 (solute carrier family 6 member 8): score 0.31; CTD; 1 papers
- DOCK8 (dedicator of cytokinesis 8): score 0.31; CTD; 1 papers
- KIF1A (kinesin family member 1A): score 0.30; CTD; 1 papers
- CBL (Cbl proto-oncogene): score 0.30; CTD; 1 papers
- CHD4 (chromodomain helicase DNA binding protein 4): score 0.30; CTD; 1 papers
- CHRNA4 (cholinergic receptor nicotinic alpha 4 subunit): score 0.30; CTD; 1 papers
- DRD2 (dopamine receptor D2): score 0.30; CTD; 1 papers
- KCNQ2 (potassium voltage-gated channel subfamily Q member 2): score 0.30; CTD; 2 papers
- LRP2 (LDL receptor related protein 2): score 0.30; CTD; 1 papers
- NTRK2 (neurotrophic receptor tyrosine kinase 2): score 0.30; CTD; 1 papers
- PMP22 (peripheral myelin protein 22): score 0.30; CTD; 1 papers
- MAPK3 (mitogen-activated protein kinase 3): score 0.30; CTD; 1 papers
- SLC2A1 (solute carrier family 2 member 1): score 0.30; CTD; 3 papers
- TBCD (tubulin folding cofactor D): score 0.30; CTD; 1 papers
- SLC4A4 (solute carrier family 4 member 4): score 0.30; CTD; 1 papers
- SLC33A1 (solute carrier family 33 member 1): score 0.30; CTD; 1 papers
- STAMBP (STAM binding protein): score 0.30; CTD; 1 papers
- MSL3 (MSL complex subunit 3): score 0.30; CTD; 1 papers
- PNKP (polynucleotide kinase 3'-phosphatase): score 0.30; CTD; 1 papers
- NANS (N-acetylneuraminate synthase): score 0.30; CTD; 1 papers
- ARFGAP1 (ARF GTPase activating protein 1): score 0.30; CTD; 1 papers
- AS3MT (arsenite methyltransferase): score 0.30; CTD; 1 papers
- KCNT1 (potassium sodium-activated channel subfamily T member 1): score 0.30; CTD; 1 papers
- WDFY4 (WDFY family member 4): score 0.30; CTD; 1 papers
- CAMKMT (calmodulin-lysine N-methyltransferase): score 0.30; CTD; 1 papers
- CNTN4 (contactin 4): score 0.30; CTD; 1 papers

Disease: Developmental Disabilities
UMLS: C0008073
